microRNA set: transmembrane transport
Species: Homo sapiens
Database: miEAA, miRPathDB GO Biological process mature

microRNAs (3):
hsa-miR-126-3p, hsa-miR-3678-5p, hsa-miR-451a
